PD224537
Homo sapiens, Probes & Drugs

Targets (9):
- CCNA2 (cyclin A2): biochemical pActivity 6.0
- CCNH (cyclin H): biochemical pActivity 6.94
- CCNK (cyclin K): biochemical pActivity 6.24
- CCNT1 (cyclin T1): biochemical pActivity 6.74
- CDK12 (cyclin dependent kinase 12): covalent; biochemical pActivity 6.65
- CDK13 (cyclin dependent kinase 13): biochemical pActivity 6.24
- CDK2 (cyclin dependent kinase 2): biochemical pActivity 6.0
- CDK7 (cyclin dependent kinase 7): biochemical pActivity 6.94
- CDK9 (cyclin dependent kinase 9): biochemical pActivity 6.74
